AP3M2
Homo sapiens, miEAA, miRTarBase mature

microRNAs (23):
hsa-miR-4646-5p, hsa-miR-181a-5p, hsa-miR-664a-3p, hsa-miR-122-5p, hsa-miR-6733-5p, hsa-miR-1180-5p, hsa-miR-181b-5p, hsa-miR-192-5p, hsa-miR-26b-5p, hsa-miR-7114-3p, hsa-miR-3153, hsa-miR-204-3p, hsa-miR-6739-5p, hsa-miR-181d-5p, hsa-miR-3662, hsa-miR-4668-5p, hsa-miR-153-5p, hsa-miR-215-5p, hsa-miR-181c-5p, hsa-miR-4262, hsa-miR-193b-3p, hsa-miR-1197, hsa-miR-1250-3p
